Organism: Rattus norvegicus
Source: Gene Ontology annotations
Aspect: biological process
Evidence codes: IBA biological aspect of ancestor; IEA electronic annotation; IMP mutant phenotype; ISO sequence orthology; ISS sequence or structural similarity

Genes annotated directly (17):
- Abl1 (ABL proto-oncogene 1, non-receptor tyrosine kinase): involved in, IMP PMID:17615370
- Arpc2 (actin related protein 2/3 complex, subunit 2): involved in, IEA; IBA
- Arpc4 (actin related protein 2/3 complex, subunit 4): involved in, IEA
- Catip (ciliogenesis associated TTC17 interacting protein): involved in, ISS; IBA; ISO
- Cobl (cordon-bleu WH2 repeat protein): involved in, IBA; ISO
- Diaph1 (diaphanous-related formin 1): acts upstream of or within, ISO | involved in, ISS; IBA; ISO
- Diaph3 (diaphanous-related formin 3): acts upstream of or within, ISO | involved in, ISS; IBA; ISO
- Fam107a (family with sequence similarity 107, member A): involved in, ISS; IBA; ISO
- Fhdc1 (FH2 domain containing 1): involved in, IBA
- Lmod2 (leiomodin 2): involved in, ISO
- Micall2 (MICAL-like 2): involved in, IMP PMID:20008558; ISO
- Msrb1 (methionine sulfoxide reductase B1): involved in, ISS; IEA; ISO
- Ttc17 (tetratricopeptide repeat domain 17): involved in, ISS; IBA; IEA; ISO
- Vil1 (villin 1): involved in, ISO
- Was (WASP actin nucleation promoting factor): acts upstream of or within, ISO | involved in, IEA; ISO
- Washc3 (WASH complex subunit 3): involved in, IBA
- Washc5 (WASH complex subunit 5): involved in, IBA

Genes annotated directly: involved in, ISS; ISO (5):
Aif1, Coro7, Gsn, Msrb2, Wasl

Genes annotated directly: acts upstream of or within, ISO (8):
Rac1, Mtss1, Cd2ap, Rhod, Clmp, Diaph2, Vasp, Gas7

Shown not to apply (1):
- Myh9 (myosin, heavy chain 9): involved in, ISO

GO term: actin filament polymerization
Assembly of actin filaments by the addition of actin monomers to a filament.
Identifier: GO:0030041
Synonyms: actin polymerization
Parent terms: is a actin polymerization or depolymerization; is a protein polymerization
